Gene set: BIOCARTA_AT1R_PATHWAY
Species: Mus musculus
Database: MSigDB 2026.2.Mm, BioCarta pathways
Description: Angiotensin II mediated activation of JNK Pathway via Pyk2 dependent signaling. Ang II binding to AT1-R triggers the activation of Ca2+ signaling and PKC. The signal is then transmitted to the Pyk2 and further to the small G protein Rac1 but not Cdc42, although the direct activation of Rac1 by Pyk2 is not proved in this study. In turn, Rac1 activates a small G protein-activated kinase whose identity is still controversial, but one of which has been suggested to be PAK1. Finally, the JNK cascade, including MEKK1, SEK1, and JNK, is activated, causing induction of c-Jun gene via binding of ATF2 and c-Jun heterodimer to the junTRE2 site. Ang II is closely involved in the cardiac remodeling by stimulating synthesis of extracellular matrix proteins. It was recently found that expression of fibronectin by Ang II is transcriptionally regulated by AP-1 complex in cardiac fibroblasts. Collagenase gene containg AP-1 sites is also regulated by AP-1 components including c-Jun. AP-1 activity is also enhanced in Ang II-induced cardiac hypertrophy. Expression of ANF is regulated by AP-1 components.

Members (25):
Agt, Mapk1, Shc1, Prkca, Map2k4, Jun, Mapk3, Map3k1, Calm1, Pak1, Elk1, Ptk2b, Agtrap, Prkcb, Raf1, Sos1, Gnaq, Map2k1, Grb2, Egfr, Atf2, Hras, Map2k2, Mapk8, Calm3
